Organism: Mus musculus
Source: Gene Ontology annotations
Aspect: biological process
Evidence codes: IDA direct assay; IEA electronic annotation; IMP mutant phenotype

Genes annotated directly (6):
- Spred3 (sprouty-related EVH1 domain containing 3): involved in, IDA PMID:29501879; IEA
- Foxe3 (forkhead box E3): involved in, IMP PMID:10652278; IMP PMID:10890982; IMP PMID:16199865
- Spry1 (sprouty RTK signaling antagonist 1): involved in, IDA PMID:29501879
- Spred1 (sprouty protein with EVH-1 domain 1, related sequence): involved in, IDA PMID:29501879; IEA
- Spry2 (sprouty RTK signaling antagonist 2): involved in, IDA PMID:29501879
- Spred2 (sprouty-related EVH1 domain containing 2): involved in, IDA PMID:29501879; IEA

GO term: negative regulation of lens fiber cell differentiation
Any process that stops, prevents or reduces the frequency, rate or extent of lens fiber cell differentiation.
Identifier: GO:1902747
Synonyms: down regulation of lens fiber cell differentiation; down regulation of lens fibre cell differentiation; down-regulation of lens fiber cell differentiation; down-regulation of lens fibre cell differentiation; downregulation of lens fiber cell differentiation; downregulation of lens fibre cell differentiation
Parent terms: is a negative regulation of epithelial cell differentiation; is a negative regulation of multicellular organismal process; is a regulation of lens fiber cell differentiation
Regulates: negatively regulates lens fiber cell differentiation
